# abnormal parathyroid gland development

Organism: Mus musculus
Source: Mouse Genome Informatics, Mammalian Phenotype annotations of single-gene genotypes

aberrant formation or incomplete differentiation of either of the two small, paired endocrine glands, usually found embedded in the connective tissue capsule on the posterior surface of the thyroid gland, which secrete parathyroid hormone (PTH), a hormone that regulates calcium and phosphorous metabolism; in mouse, the parathyroids develop with the thymus from two common parathyroid/thymus primordia originating from the third pharyngeal pouch endoderm; the third pharyngeal pouches are formed at E9.5-E10 and are patterned into dorsal/anterior parathyroid and ventral/posterior thymus domains; the third pouch endoderm proliferates to form bilateral parathyroid/thymus common primordia at E11-E11.5; each primordium separates into one parathyroid gland and one thymus lobe at E12.5-E13.5, which then migrate to their eventual adult locations by about E14.5; in the adult mouse, the parathyroids are located near or embedded within the thyroid gland, and the thymus is situated in the anterior chest cavity

Genes whose perturbation gives this phenotype (2):
- Crkl (Crk like proto-oncogene, adaptor protein): Crkl<tm1Imo>/Crkl<tm1Imo> PMID:11242111
- Gcm2 (glial cells missing homolog 2): Gcm2<tm1Kry>/Gcm2<tm1Kry> PMID:17382312

Identifier: MP:0013573
Parent terms: is a abnormal parathyroid gland morphology; is a abnormal gland development
